Organism: Homo sapiens
Source: RegNetwork

Targets (375):
ABCB10, ABL1, ACADL, ACIN1, ACVR1, ADGRG1, ADGRV1, AHDC1, AIF1L, ALDOA, ANAPC2, ANKRD13B, ANKRD30BL, AP1S3, APBB2, APC, APC2, APOBEC3D, ARID1B, ARL3, ARL5A, ARL6IP6, ARMH3, ARPC5L, ARSB,
ARVCF, ATM, ATP6V1G2, BAG3, BBS4, BCR, BMPR1A, BPTF, BRD2, BRD3OS, C19orf48P, C19orf53, C1orf35, C3, CA5A, CAMKK1, CASC2, CCDC116, CCND2, CDC50A, CDK13, CDKN1A, CDO1, CEACAM1, CENPN,
CMC2, CNNM1, COL13A1, COMT, COTL1, CREB3L3, CRKL, CROCCP2, CSAD, CSNK1E, CST6, CTDNEP1, DARS1, DBP, DDI2, DDX39B, DENND4A, DGCR8, DIRAS2, DLK1, DNAJC22, DNPH1, DPAGT1, DPEP1, DRC8,
DSTYK, DUSP6, EBI3, ECD, ECE1, EDRF1, EGR1, EHD2, EIF3G, ELP5, EMX2, EPCIP-AS1, ERBIN, EREG, ETFB, ETS2, ETV3, EXOC8, FAM13A, FAM149B1, FAM174C, FAM78A, FBXO28, FBXW11, FBXW4P1,
FGGY, FIBCD1, FOSL2, FRAT1, FRG2C, FSCN1, FUT2BP, FUT3, FUT6, FUT8-AS1, GAMT, GART, GGPS1, GGTLC2, GIT1, GLIPR1L2, GLS2, GNAZ, GNB1L, GP1BB, GPIHBP1, GPR162, GPX1, H3-3A, HDDC2,
HDGF, HES7, HEXIM1, HIGD2A, HIGD2B, HIVEP2, HK1, HMGA2, HNRNPLL, HOMER1, HS2ST1, HYAL1, IGF2BP3, IGLL5, IMP3, INTS3, IQSEC2, IREB2, ITGB1BP1, ITPRID2, KCTD3, KHSRP, KLF9, KMT2B, LAMC3,
LARP1B, LEMD3, LHX2, LINC00896, LINC00910, LINC01011, LINC01089, LINGO1, LRG1, LRRC1, LRRC71, LRRC74B, LRRC74BNL, LRRC8B, LTA4H, LTBP4, LZTR1, MACROH2A2, MAML3, MAN1A2, MAP3K8, MARK1, MAST4, MATR3, MBD1,
MCTP1, MDGA1, MDS2, MED15, MEF2C, MEX3B, MFSD11, MKNK2, MRC2, MRGPRF, MRPL40, MRPL55, MSRB3, MST1, MUC20, NBPF1, NCOA7, NDUFAF4, NEIL1, NFKBIB, NFKBIL1, NID1, NLE1, NOP16, NPAT,
NPTN, NR2F1, NR2F1-AS1, NR2F2, NRM, NSG2, NUF2, NUP214, NYAP1, ONECUT3, P2RX6, P4HB, PAGR1, PALS2, PAQR7, PARP8, PAXBP1, PAXX, PCSK5, PCSK9, PDE4DIP, PDXK, PHF23, PI4KA, PIP5K1C,
PLAUR, PLPP3, PLXDC2, PMF1, POGK, POLR2A, POLR2J3, PPARGC1B, PPIC, PPIL2, PPM1D, PPM1F, PPP1R11, PPP1R14C, PPP1R18, PRAME, PRAME-AS, PRKAB2, PROX1, PRR7, PRRT2, PSMB5, PTPN4, QRFP, RAB11FIP2,
RAB36, RALA, RANBP1, RAP1A, RARS1, RAVER1, RBM45, RC3H2, RGS10, RGS14, RGS9, RHOC, RNF14, RNF8, RNPEP, ROCK1P1, RPL27, RPL35, RPL38, RSPH14, RTL10, RTN4, RTN4R, SBNO2, SCARF2,
SDC2, SDF2L1, SDHAF1, SEPTIN5, SEPTIN7, SEPTIN9, SETD1B, SFXN2, SHOX2, SIRT2, SIX1, SLC16A3, SLC1A3, SLC25A1, SLC2A5, SLC39A13, SLC9A7, SMAD3, SMAD7, SNAP29, SNCA, SNORD36A, SNORD36C, SNORD88C, SNX14,
SON, SPACA6, SPATA20, SPI1, SRGAP1, SRSF2, SRSF3, SSNA1, STX16, SYNJ2, TAF13, TAF5L, TALDO1, TANGO2, TBC1D9, TBX1, TCEAL1, TCHH, TFAP2A, TFDP1, TGFB1, TGFB2, TGIF1, THAP7, THAP7-AS1,
THG1L, TIAL1, TIPRL, TJP2, TLR5, TMBIM4, TMEM164, TMEM242, TNFRSF1A, TOP3B, TP53, TPD52, TPD52L2, TRAPPC9, TRDMT1, TRIM11, TRIM14, TRIM41, TRIM52, TRMT2A, TSC22D4, TUBA1C, UBTF, ULK3, UNC13D,
UNC45B, UNKL, USP25, UTP3, VCAN, VPS33A, VSTM2L, WBP1L, WRAP53, XPR1, YDJC, YJU2, YPEL1, ZDHHC8, ZFAND3, ZFAND5, ZNF260, ZNF302, ZNF34, ZNF462, ZNF467, ZNF593, ZNF646, ZNF668, ZNF740

Regulator: ZNF263 (zinc finger protein 263)
